Organism: Staphylococcus aureus USA300
Source: iModulonDB, dataset staph_precise
Method: independent component analysis of an RNA expression compendium

Member genes:
- LAC_H_01829: LAC_H_01829
- LAC_H_01830: LAC_H_01830
- azlD (USA300HOU_RS00055): membrane protein [Function unknown]
- adhC (USA300HOU_RS00275): alcohol dehydrogenase [Energy production and conversion]
- capC (USA300HOU_RS00810): capsular polysaccharide biosynthesis protein Cap8C
- capD (USA300HOU_RS00820): UDP-glucose 4-epimerase [Cell wall/membrane/envelope biogenesis]
- cap5F (USA300HOU_RS00825): capsular polysaccharide biosynthesis protein Cap8F [Cell wall/membrane/envelope biogenesis]
- USA300HOU_RS00830: UDP-N-acetylglucosamine 2-epimerase (non-hydrolyzing)
- wecC (USA300HOU_RS00870): UDP-N-acetyl-D-mannosamine dehydrogenase [Cell wall/membrane/envelope biogenesis]
- argB (USA300HOU_RS00960): acetylglutamate kinase [Amino acid transport and metabolism]
- argJ (USA300HOU_RS00965): bifunctional glutamate N-acetyltransferase/amino-acid N-acetyltransferase [Amino acid transport and metabolism]
- fadX (USA300HOU_RS01210): acyl CoA:acetate/3-ketoacid CoA transferase [Lipid transport and metabolism]
- ldH (USA300HOU_RS01245): L-lactate dehydrogenase [Energy production and conversion]
- metE (USA300HOU_RS01890): 5-methyltetrahydropteroyltriglutamate-- homocysteine methyltransferase [Amino acid transport and metabolism]
- metf-2 (USA300HOU_RS01895): bifunctional homocysteine S-methyltransferase/methylenetetrahydrofolate reductase [Amino acid transport and metabolism]
- metC (USA300HOU_RS01900): cystathionine beta-lyase [Amino acid transport and metabolism]
- metB (USA300HOU_RS01905): cystathionine gamma-synthase [Amino acid transport and metabolism]
- metn1 (USA300HOU_RS02325): methionine import ATP-binding protein MetN 1 [Inorganic ion transport and metabolism]
- USA300HOU_RS02330: ABC transporter permease [Inorganic ion transport and metabolism]
- metQ (USA300HOU_RS02335): ABC transporter substrate-binding protein [Inorganic ion transport and metabolism]
- gltB (USA300HOU_RS02375): glutamate synthase [Amino acid transport and metabolism]
- USA300HOU_RS03180: hypothetical protein [Function unknown]
- metN (USA300HOU_RS04405): methionine import ATP-binding protein MetN 2 [Inorganic ion transport and metabolism]
- metI (USA300HOU_RS04410): ABC transporter permease [Inorganic ion transport and metabolism]
- metQ (USA300HOU_RS04415): methionine ABC transporter substrate-binding protein [Inorganic ion transport and metabolism]
- USA300HOU_RS04460: hypothetical protein
- USA300HOU_RS04475: hypothetical protein
- yuiF (USA300HOU_RS04675): sodium:proton antiporter [Function unknown]
- alsT (USA300HOU_RS05020): sodium:alanine symporter [Amino acid transport and metabolism]
- comK (USA300HOU_RS05090): competence protein ComK [Transcription]
- USA300HOU_RS05895: hemolytic protein
- lysC (USA300HOU_RS06745): aspartate kinase [Amino acid transport and metabolism]
- hoM (USA300HOU_RS06750): homoserine dehydrogenase [Amino acid transport and metabolism]
- thrC (USA300HOU_RS06755): threonine synthase [Amino acid transport and metabolism]
- thrB (USA300HOU_RS06760): homoserine kinase [Amino acid transport and metabolism]
- lysC (USA300HOU_RS07095): aspartate kinase [Amino acid transport and metabolism]
- asD (USA300HOU_RS07100): aspartate-semialdehyde dehydrogenase [Amino acid transport and metabolism]
- dapA (USA300HOU_RS07105): 4-hydroxy-tetrahydrodipicolinate synthase [Amino acid transport and metabolism]
- dapB (USA300HOU_RS07110): 4-hydroxy-tetrahydrodipicolinate reductase [Amino acid transport and metabolism]
- dapH (USA300HOU_RS07115): 2,3,4,5-tetrahydropyridine-2,6-dicarboxylate N-acetyltransferase [Amino acid transport and metabolism]
- hipO (USA300HOU_RS07120): hydrolase [Amino acid transport and metabolism]
- alr2 (USA300HOU_RS07125): alanine racemase 2 [Cell wall/membrane/envelope biogenesis]
- USA300HOU_RS07670: hypothetical protein
- sgaA (USA300HOU_RS09140): aminotransferase class V [Amino acid transport and metabolism]
- serA (USA300HOU_RS09145): D-3-phosphoglycerate dehydrogenase [Amino acid transport and metabolism]
- USA300HOU_RS10695: hypothetical protein
- USA300HOU_RS10710: hypothetical protein
- USA300HOU_RS10850: hypothetical protein
- ilvD (USA300HOU_RS11060): dihydroxy-acid dehydratase [Amino acid transport and metabolism]
- ilvB (USA300HOU_RS11065): acetolactate synthase, large subunit, biosynthetic type [Amino acid transport and metabolism]
- ilvN (USA300HOU_RS11070): acetolactate synthase [Amino acid transport and metabolism]
- ilvC (USA300HOU_RS11075): ketol-acid reductoisomerase [Amino acid transport and metabolism]
- leuA (USA300HOU_RS11080): 2-isopropylmalate synthase [Amino acid transport and metabolism]
- leuB (USA300HOU_RS11085): 3-isopropylmalate dehydrogenase [Amino acid transport and metabolism]
- leuC (USA300HOU_RS11090): 3-isopropylmalate dehydratase large subunit [Amino acid transport and metabolism]
- leuD (USA300HOU_RS11095): 3-isopropylmalate dehydratase small subunit [Amino acid transport and metabolism]
- ilvA (USA300HOU_RS11100): L-threonine dehydratase biosynthetic IlvA [Amino acid transport and metabolism]
- kdpC (USA300HOU_RS11205): potassium-transporting ATPase subunit C [Inorganic ion transport and metabolism]
- kdpB (USA300HOU_RS11210): potassium-transporting ATPase subunit B [Inorganic ion transport and metabolism]
- kdpA (USA300HOU_RS11215): potassium-transporting ATPase A chain [Inorganic ion transport and metabolism]
- mtrF (USA300HOU_RS13405): transporter [Inorganic ion transport and metabolism]
- yfnA (USA300HOU_RS14110): amino acid permease [Amino acid transport and metabolism]
- gabT (USA300HOU_RS14115): aspartate aminotransferase family protein [Amino acid transport and metabolism]
- manP (USA300HOU_RS14355): PTS mannose transporter subunit IIABC [Carbohydrate transport and metabolism]
- pmI (USA300HOU_RS14360): mannose-6-phosphate isomerase, class I [Carbohydrate transport and metabolism]
- hisF (USA300HOU_RS14510): bifunctional phosphoribosyl-AMP cyclohydrolase/phosphoribosyl-ATP diphosphatase [Amino acid transport and metabolism]
- hisF (USA300HOU_RS14515): imidazole glycerol phosphate synthase cyclase subunit [Amino acid transport and metabolism]
- hisA (USA300HOU_RS14520): 1-(5-phosphoribosyl)-5-((5- phosphoribosylamino)methylideneamino)imidazole-4- carboxamide isomerase [Amino acid transport and metabolism]
- hisH (USA300HOU_RS14525): imidazole glycerol phosphate synthase subunit HisH [Amino acid transport and metabolism]
- hisB (USA300HOU_RS14530): imidazoleglycerol-phosphate dehydratase [Amino acid transport and metabolism]
- hisC (USA300HOU_RS14535): histidinol-phosphate aminotransferase [Amino acid transport and metabolism]
- hisD (USA300HOU_RS14540): histidinol dehydrogenase [Amino acid transport and metabolism]
- hisG (USA300HOU_RS14545): ATP phosphoribosyltransferase [Amino acid transport and metabolism]
- hisZ (USA300HOU_RS14550): ATP phosphoribosyltransferase regulatory subunit [Amino acid transport and metabolism]
- USA300HOU_RS14560: GNAT family acetyltransferase [Translation, ribosomal structure and biogenesis]
- cbiQ (USA300HOU_RS14565): cobalt ABC transporter permease [Inorganic ion transport and metabolism]
- ykoD (USA300HOU_RS14570): heme ABC transporter ATP-binding protein [Inorganic ion transport and metabolism]
- USA300HOU_RS14575: DUF3816 family protein [Function unknown]
- USA300HOU_RS14580: DNA-directed RNA polymerase subunit delta [Function unknown]
- USA300HOU_RS15185: pathogenicity island protein

iModulon: component 9 iModulon
Function: Amino Acid Metabolism
Category: Amino Acid and Nucleotide Metabolism
Overlap with the known regulon: precision 60%, recall 33%
